# GO0010181 fmn binding

Organism: Mus musculus
Source: miEAA, miRWalk GO mature

microRNAs (5):
- mmu-miR-9-5p
- mmu-miR-541-5p
- mmu-miR-758-3p
- mmu-miR-324-3p
- mmu-miR-146a-5p
